# Undifferentiated stem-like cells, Embryoid body

Organism: Homo sapiens
Source: singleCellBase
Tissue: Embryoid body

Markers, PMID 30827876 (2):
TERF1, POU5F1

Papers: Single-Cell RNA Sequencing of Human Embryonic Stem Cell Differentiation Delineates Adverse Effects of Nicotine on Embryonic Development
